Organism: Drosophila melanogaster
Source: Alliance of Genome Resources curated wild-type expression

Genes expressed here (6):
- elav (embryonic lethal abnormal vision): (adult stage, in situ reporter) PMID:31454345
- ey (eyeless): (adult stage, in situ reporter)
- Mef2 (Myocyte enhancer factor 2): (adult stage, in situ reporter)
- neur (neuralized): (adult stage, in situ reporter)
- scb (scab): (adult stage, in situ reporter)
- Tab2 (TAK1-associated binding protein 2): (adult stage, in situ reporter)

Structure: alpha/beta surface Kenyon cell
Alpha/beta mushroom body neuron that has dendrites in the main calyx and projects axons to the surface layer of the alpha and beta lobes, where they form a continuous layer surrounding the alpha/beta core (Aso et al., 2014). There are around 500 of these neurons in each hemisphere (Aso et al., 2014; Takemura et al., 2017).
Identifier: FBbt:00110930
Synonyms: alpha/beta s KC; alpha/beta s Kenyon cell; alpha/beta surface KC; alpha/beta surface neuron; alpha/betas; KCab-s
Parent terms: is a alpha/beta surface/core Kenyon cell
